# acidic amino acid transmembrane transporter activity (GO:0015172)

Organism: Danio rerio
Source: FishEnrichr library GO Molecular Function 2018
Set type: genes annotated to a Gene Ontology molecular function

Genes (13):
- slc25a12 (solute carrier family 25 member 12)
- slc25a55b (solute carrier family 25 member 55b)
- slc25a55a (solute carrier family 25 member 55a)
- slc25a22a (solute carrier family 25 member 22a)
- slc17a8 (solute carrier family 17 member 8)
- slc25a13 (solute carrier family 25 member 13)
- slc17a6b (solute carrier family 17 member 6b)
- slc38a7 (solute carrier family 38 member 7)
- slc25a18 (solute carrier family 25 member 18)
- slc17a7a (solute carrier family 17 member 7a)
- slc17a7b (solute carrier family 17 member 7b)
- slc25a22b (solute carrier family 25 member 22b)
- slc17a6a (solute carrier family 17 member 6a)
